microRNA set: pulmonary fibrosis
Species: Mus musculus
Database: miEAA, MNDR mature

microRNAs (2):
- mmu-miR-449a-5p
- mmu-miR-486a-5p
